GO term: endosomal vesicle fusion
Species: Rattus norvegicus
Database: Gene Ontology annotations
Description: The homotypic fusion of endocytic vesicles to form or add to an early endosome.
Identifier: GO:0034058
Synonyms: endosome vesicle fusion
Parent terms: is a vesicle fusion
Aspect: biological process
Evidence codes: IEA electronic annotation; ISO sequence orthology

Genes annotated directly (1):
- Samd9l (sterile alpha motif domain containing 9 like): acts upstream of or within, ISO

Genes annotated directly: involved in, ISO (6):
- Rab14 (RAB14, member RAS oncogene family)
- Rab4b (RAB4B, member RAS oncogene family)
- Samd9 (sterile alpha motif domain containing 9)
- Vps11 (VPS11 core subunit of CORVET and HOPS complexes)
- Vps39 (VPS39 subunit of HOPS complex)
- Vps4a (vacuolar protein sorting 4 homolog A)

Genes annotated directly: involved in, IEA; ISO (5):
- Tgfbrap1 (transforming growth factor, beta receptor associated protein 1)
- Ankfy1 (ankyrin repeat and FYVE domain containing 1)
- Vps8 (VPS8 subunit of CORVET complex)
- Rufy1 (RUN and FYVE domain containing 1)
- Vps41 (VPS41 subunit of HOPS complex)
